GO term: perinucleolar compartment
Species: Rattus norvegicus
Database: Gene Ontology annotations
Description: The perinucleolar compartment (PNC) is a subnuclear structure associated with, but structurally distinct from, the nucleolus. The PNC contains large amounts of the heterogeneous nuclear ribonucleoprotein complex (hnRNP) called hnRNP 1 (PTB). Many RNA binding proteins as well as RNA polymerase III transcripts are highly enriched in this compartment. PTB and pol III transcripts are required for the integrity of the PNC.
Identifier: GO:0097356
Synonyms: perinucleolar region
Parent terms: is a cellular anatomical structure; part of nuclear lumen
Aspect: cellular component
Evidence codes: IEA electronic annotation; ISO sequence orthology

Genes annotated directly (5):
- Zdhhc19 (zDHHC palmitoyltransferase 19): located in, ISO
- Celf1 (CUGBP, Elav-like family member 1): located in, ISO
- Eppk1 (epiplakin 1): located in, IEA; ISO
- Pdcl3 (phosducin-like 3): located in, ISO
- Sorl1 (sortilin related receptor 1): located in, IEA; ISO
